Gene set: haemophilia
Species: Homo sapiens
Database: Harmonizome dataset GeneRIF Biological Term Annotations
Set type: biological term
Association: gene-biological term associations from literature-supported statements describing functions of genes
Measurement: association by literature curation

Genes (10):
CPB2, F3, F7, F8, F9, HLA-DQB1, HLA-DRB1, IL10, TNFSF13B, VWF
